Organism: Gallus gallus
Source: Gene Ontology annotations
Aspect: biological process
Evidence codes: IEA electronic annotation; IMP mutant phenotype

Genes annotated directly (3):
- EFNA5 (ephrin A5): involved in, IEA
- NTRK2 (neurotrophic receptor tyrosine kinase 2): involved in, IMP (part of brain-derived neurotrophic factor receptor signaling pathway) PMID:19036963
- SEMA4D (semaphorin 4D): involved in, IEA

GO term: positive regulation of collateral sprouting
Any process that activates or increases the frequency, rate or extent of collateral sprouting.
Identifier: GO:0048672
Synonyms: up regulation of collateral sprouting; up-regulation of collateral sprouting; upregulation of collateral sprouting
Parent terms: is a positive regulation of cell growth; is a positive regulation of developmental growth; is a regulation of collateral sprouting; is a positive regulation of axonogenesis
Regulates: positively regulates collateral sprouting
